Organism: Canis lupus familiaris
Source: Gene Ontology annotations
Aspect: biological process
Evidence codes: IEA electronic annotation

Genes annotated directly (1):
- IP6K2 (inositol hexakisphosphate kinase 2): involved in, IEA

GO term: cellular response to flavonoid
Any process that results in a change in state or activity of a cell (in terms of movement, secretion, enzyme production, gene expression, etc.) as a result of a flavonoid stimulus.
Identifier: GO:1905396
Parent terms: is a cellular response to oxygen-containing compound; is a response to flavonoid
